Gene list: 11p11 2 copy number variation syndrome
Species: Homo sapiens
Database: Harmonizome dataset WikiPathways Pathways 2024
Link: https://www.wikipathways.org/pathways/WP5348.html
Set type: pathway
Association: protein-pathway associations from curated pathways
Measurement: association by literature curation

Genes (56):
ACCS, ALKBH3, ALX4, B3GNT1, B3GNT7, B4GALT4, BMAL1, C11orf96, CD151, CD19, CD4, CD53, CD63, CD82, CHST1, CHST6, CLOCK, CRY2, EXT1, EXT2, FREY1, GLI3, HBEGF, HLA-DMA, HLA-DMB,
HLA-DRA, IGSF8, ITGA3, ITGA4, ITGA6, ITGB1, ITGB2, IZUMO1, LARGE2, LEF1, LGALS3BP, MAPK8IP1, MS4A1, NDST1, NRXN1, PEX16, PEX3, PHF21A, PRDM11, REST, SDCBP, SHH, SLC25A17, SLC35C1, SPPL2C,
SYT13, TIMP1, TP53, TP53I11, TSPAN18, VANGL1
